purine-pyrimidine metabolic disorder
Homo sapiens, DISEASES (Jensen lab), knowledge channel; confidence from 1 to 5

An inherited metabolic disorder involving dysfunction of purine and pyrimidine metabolism.

Identifier: DOID:653
Synonyms: inborn errors of purine-pyrimidine metabolism; purine-pyrimidine metabolism, inborn errors
Parent terms: is a inherited metabolic disorder
Child terms with annotated genes: xanthinuria (2); adenine phosphoribosyltransferase deficiency (1); poor metabolism of thiopurines (1); phosphoribosylpyrophosphate synthetase superactivity (1); gout (6); dihydropyrimidine dehydrogenase deficiency (1); Lesch-Nyhan syndrome (1); adenosine deaminase deficiency (1); purine nucleoside phosphorylase deficiency (1)

Genes annotated directly: confidence 5, MedlinePlus (5):
APRT DPYD HPRT1 MOCOS XDH

Further genes annotated to more specific terms (8):
PNP TPMT ABCG2 SAA1 SLC2A9 ADA PRPS1 SAA2
